BIOCARTA_MTOR_PATHWAY
Mus musculus, MSigDB 2026.2.Mm, BioCarta pathways

mTOR Signaling Pathway. mTOR (mammalian target of rapamycin) appears to play a central role in signaling caused by nutrients and mitogens such as growth factors to regulate translation. The drug rapamycin acts on mammalian cells through the mTOR protein kinase, also known as FRAP. When bound to the immunophilin binding protein FKBP12, rapamycin inhibits mTOR kinase activity and has immunosuppressant activity. Rapamycin and the mTOR inhibitor CCI-779 are being tested as anti-cancer agents, acting to block mitogenic signaling. Recently, mTOR was also found to act as an ATP sensor to regulate cell growth. Upstream activation of PI 3 kinase activity that leads to oncogenic transformation can be blocked by inhibition of mTOR by rapamycin. Growth factor receptors first stimulate PI 3 kinase, and through inositol phosphates activate PDK-1 and AKT (protein kinase B). AKT phosphorylates mTOR. The phosphorylation of p70S6K and 4EBP by mTOR and the phosphorylation downstream of RPS6 and EIF-4B stimulate translational initiation and contribute to cell growth.

Members (19):
Pdk2, Rps6kb1, Eif4e, Mtor, Eif4a1, Eif4g3, Ppp2ca, Tsc2, Pik3ca, Pdpk1, Pten, Eif3a, Tsc1, Rheb, Pik3r1, Akt1, Mknk1, Eif4a2, Eif4ebp1
